lens disease
Danio rerio, Alliance of Genome Resources disease annotations

An eye disease that affects the lens of the eye, which is the transparent disc that focuses light to the photosensors in the back of the eye.

Identifier: DOID:110
Synonyms: lens diseases
Parent terms: is a eye disease
Child terms with annotated genes: lens subluxation (4); cataract (192); Aphakia (1)
Evidence codes: IEA electronic annotation

Associated genes (2):
- adamtsl4 (ADAMTS like 4): implicated via orthology, IEA based on Adamtsl4 (Mmu)
- foxe3 (forkhead box E3): implicated via orthology, IEA based on FOXE3 (Hsa)

Further genes annotated to more specific terms (194):
abhd12 adam10b agk akr1b1.1 akr1b1.2 aldh18a1 anxa1a anxa1b anxa1c anxa1d arl2 asph atm b2m bcor bfsp2 brca2 casp3a casp3b cat ccl35.2 ccl38.1 ccl38.6 cdkn1ba cdkn1bb
chmp4ba chmp4bb clpb col11a1a col11a1b crim1 cryaa cryaba cryabb cryba1a cryba1b cryba2a cryba2b cryba4 crybb1 crybb1l2 crybb2 crybb3 crygm2a crygm2b crygm2c crygm2e crygm2f crygm4 crygm5
crygm6 crygm7 crygmx crygmxl1 crygs2 crygs3 ctdp1 cthl dkc1 dnase2b dnmbp dre-mir-184-1 epg5 epha2a epha2b ercc1 ercc2 far1 fas fbn1 fdft1 fgf2 fto fyco1a fyco1b
g6pd galk1 galt gclc gemin4 gfer gja3 gja8a gja8b glsa glsb gpx1a gpx1b gsr gstm.1 gstm.2 gstp1.1 gstp1.2 gstt1a gstt1b hsf4 hsp70.1 hsp70.3 hsp70l hspa1b
hspb2 hspg2 hycc1 inpp5ka inpp5kb ints1 ipo13b itm2ba itm2bb jam3a jam3b lemd3 lim2.1 lim2.2 lim2.3 lim2.4 lim2.5 lss mafa mafb map2k1 med27 mipa mipb mmp30
mt2 mthfr nfe2l2a nfe2l2b nhsa nhsb nop10 nr3c1 ogg1 opa3 p3h2 pank4 pax6a pax6b pgrmc1 pik3c2a pikfyve pitx3 pon1 psmc3 rab18a rab18b rab3gap1 rab3gap2 rbm24a
si:dkey-251i10.1 si:dkey-57a22.14 si:dkey-78a14.4 si:dkey-78a14.5 si:rp71-1f1.5 sil1 sipa1l3 sirt1 slc16a12a slc16a12b slc25a4 slc25a5 slc25a6 slc2a3a slc2a3b slc33a1 slc45a2 slc9a1a slc9a1b sod1 sord srd5a3 supt7l tbc1d20 tdrd7a
tdrd7b tiam1b tiam2a timm29 tkfc trpm3 unc45b vim viml wfs1a wfs1b wrn xrcc1 xylt2 zgc:101040 zgc:103601 zgc:172145 zgc:173594 zmp:0000001138
